Organism: Homo sapiens
Source: miEAA, miRTarBase mature

microRNAs (57):
- hsa-miR-6127
- hsa-miR-6736-3p
- hsa-miR-6873-5p
- hsa-miR-3179
- hsa-miR-6879-5p
- hsa-miR-4763-3p
- hsa-miR-3616-3p
- hsa-miR-4728-5p
- hsa-miR-4279
- hsa-miR-6130
- hsa-miR-4632-5p
- hsa-miR-4688
- hsa-miR-3183
- hsa-miR-4436b-3p
- hsa-miR-4756-5p
- hsa-miR-589-5p
- hsa-miR-6129
- hsa-miR-6760-5p
- hsa-miR-6721-5p
- hsa-miR-3202
- hsa-miR-146a-5p
- hsa-miR-4441
- hsa-miR-6754-5p
- hsa-miR-298
- hsa-miR-4270
- hsa-miR-6800-3p
- hsa-miR-5192
- hsa-miR-149-3p
- hsa-miR-6133
- hsa-miR-185-5p
- hsa-miR-6749-3p
- hsa-miR-4306
- hsa-miR-4693-3p
- hsa-miR-1321
- hsa-miR-6883-5p
- hsa-miR-3175
- hsa-miR-486-3p
- hsa-miR-146b-5p
- hsa-miR-6731-5p
- hsa-miR-8085
- hsa-miR-4773
- hsa-miR-6876-5p
- hsa-miR-1207-5p
- hsa-miR-7110-3p
- hsa-miR-7843-5p
- hsa-miR-4267
- hsa-miR-6845-3p
- hsa-miR-4476
- hsa-miR-7153-5p
- hsa-miR-4644
- hsa-miR-4739
- hsa-miR-4510
- hsa-miR-6785-5p
- hsa-miR-4723-3p
- hsa-miR-6735-5p
- hsa-miR-6743-5p
- hsa-miR-6769b-3p

microRNA set: TMPRSS5
